Focal T2 hypointense basal ganglia lesion
Homo sapiens, Human Phenotype Ontology gene annotations

A darker than expected T2 signal on magnetic resonance imaging (MRI) of the basal ganglia. This term refers to a localized hypointensity affecting a particular region of the basal ganglia.

Identifier: HP:0012752
Parent terms: is a Abnormal basal ganglia MRI signal intensity

Genes with this phenotype in their diseases (2):
- COQ8A (coenzyme Q8A): Autosomal recessive ataxia due to ubiquinone deficiency (ORPHA:139485, frequent)
- NDUFS4 (NADH:ubiquinone oxidoreductase subunit S4): mitochondrial complex I deficiency, nuclear type 1 (OMIM:252010, 1/2)
